# Ifit3

Organism: Mus musculus
Source: miEAA, miRTarBase mature

microRNAs (2):
- mmu-miR-377-3p
- mmu-miR-342-3p
